Organism: Mus musculus
Source: Alliance of Genome Resources curated wild-type expression
Aspect: anatomical structure

Genes expressed here (185):
- Acta2: (TS25, RNA in situ); (TS25, RT-PCR) PMID:23087175
- Actg2: (TS25, RNA in situ)
- Adgre1: (TS25, RNA in situ)
- Aicda: (TS25, RNA in situ) PMID:23920106; (TS28, RNA in situ) PMID:23920106
- Anapc11 (anaphase promoting complex subunit 11): (TS23, RNA in situ)
- Ankfy1: (TS23, RNA in situ)
- Apobec2: (TS25, RNA in situ) PMID:23920106
- Apobec3: (TS25, RNA in situ) PMID:23920106
- Atf2: (TS23, RNA in situ)
- Axin2: (TS25, RNA in situ)
- Bach1: (TS23, RNA in situ)
- Bach2 (BTB and CNC homology, basic leucine zipper transcription factor 2): (TS23, RNA in situ)
- Bmp2: (TS25, RNA in situ)
- Bmp4: (TS23, RNA in situ)
- Brca1: (TS23, RNA in situ)
- Brd2: (TS23, RNA in situ)
- Cbl: (TS23, RNA in situ)
- Cd24a: (TS25, RNA in situ)
- Cd44: (TS25, RNA in situ)
- Chd2: (TS25, RNA in situ) PMID:23920106
- Chd4: (TS23, RNA in situ)
- Cnot7: (TS23, RNA in situ)
- Cops4: (TS23, RNA in situ)
- Cops6: (TS23, RNA in situ)
- Cpsf4 (cleavage and polyadenylation specific factor 4): (TS23, RNA in situ)
- Crabp1: (TS25, RNA in situ)
- Crip2: (TS23, RNA in situ)
- Cttn: (TS23, RNA in situ)
- Ddr2: (TS25, RNA in situ)
- Deaf1: (TS23, RNA in situ)
- Dnmt1: (TS24, RNA in situ); (TS23, RNA in situ); 2 more
- Dnmt3a: (TS25, RNA in situ); (TS26, RNA in situ); 3 more
- Dnmt3b: (TS24, RNA in situ); (TS25, RNA in situ); 3 more
- Dpf2: (TS23, RNA in situ)
- E4f1: (TS23, RNA in situ)
- Eaf2: (TS25, RNA in situ)
- Ebf3: (TS25, RNA in situ)
- Edar: (TS26, RNA in situ) PMID:22898663
- Elf2: (TS23, RNA in situ)
- Elf3: (TS25, RNA in situ)
- Ephb1: (TS25, RNA in situ)
- Ets1: (TS25, RNA in situ)
- Etv1: (TS25, RNA in situ)
- Fgf10: (TS25, RNA in situ)
- Fhl2: (TS23, RNA in situ)
- Fos (Fos proto-oncogene, AP-1 transcription factor subunit): (TS23, RNA in situ)
- Foxf1 (forkhead box F1): (TS25, RNA in situ)
- Foxk2: (TS23, RNA in situ)
- Frzb: (TS25, RNA in situ); (TS26, RNA in situ) PMID:23087175
- Fzd7: (TS25, RNA in situ)
- Gata2: (TS25, RNA in situ) PMID:21905163; (TS25, RNA in situ); 1 more
- Hdac2: (TS23, RNA in situ)
- Hoxb13: (TS23, RNA in situ)
- Hoxd11: (TS23, RNA in situ)
- Hoxd12: (TS23, RNA in situ)
- Id1: (TS23, RNA in situ)
- Id2 (inhibitor of DNA binding 2): (TS23, RNA in situ)
- Id4: (TS23, RNA in situ)
- Ilf3: (TS25, RNA in situ)
- Ing1 (inhibitor of growth family, member 1): (TS23, RNA in situ)
- Ing3: (TS23, RNA in situ)
- Ing4: (TS23, RNA in situ)
- Isl1: (TS23, RNA in situ)
- Itga4 (integrin alpha 4): (TS25, RNA in situ)
- Jag1 (jagged 1): (TS25, RNA in situ)
- Kdm1a: (TS23, RNA in situ); (TS28, RNA in situ); 4 more
- Kdm4b (lysine (K)-specific demethylase 4B): (TS23, RNA in situ)
- Kdr: (TS25, RNA in situ)
- Kit: (TS25, RNA in situ)
- Klhl9: (TS23, RNA in situ)
- Krt14: (TS25, RT-PCR) PMID:23087175
- Ldb1: (TS23, RNA in situ)
- Ldb2: (TS23, RNA in situ)
- Lef1: (TS25, RNA in situ); (TS28, RNA in situ)
- Lhx4: (TS23, RNA in situ)
- Lhx8: (TS23, RNA in situ)
- Limk1: (TS23, RNA in situ)
- Lims2: (TS23, RNA in situ)
- Lztr1: (TS23, RNA in situ)
- Mbd4: (TS25, RNA in situ) PMID:23920106
- Meis1: (TS23, RNA in situ)
- Mlh1: (TS25, RNA in situ) PMID:23920106; (TS28, RNA in situ) PMID:23920106
- Mnt: (TS23, RNA in situ)
- Mpnd: (TS23, RNA in situ)
- Msx1: (TS25, RNA in situ)
- Myc: (TS23, RNA in situ)
- Naip2: (TS23, RNA in situ)
- Ndrg2: (TS23, RNA in situ)
- Nfib (nuclear factor I/B): (TS23, RNA in situ)
- Nfkb1: (TS23, RNA in situ)
- Otp: (TS23, RNA in situ)
- Pbrm1: (TS23, RNA in situ)
- Pcgf3 (polycomb group ring finger 3): (TS23, RNA in situ)
- Pdgfrb (platelet derived growth factor receptor, beta polypeptide): (TS25, RNA in situ)
- Peg3: (TS23, RNA in situ)
- Pelo: (TS25, RNA in situ)
- Phf1: (TS23, RNA in situ)
- Pias1: (TS23, RNA in situ)
- Pknox1: (TS23, RNA in situ)
- Pms2: (TS25, RNA in situ) PMID:23920106; (TS28, RNA in situ) PMID:23920106
- Ptch1: (TS23, RNA in situ)
- Ptk2: (TS25, RNA in situ)
- Pxn: (TS23, RNA in situ)
- Rac1: (TS25, RNA in situ)
- Rarb: (TS23, RNA in situ)
- Rgs5: (TS25, RNA in situ)
- Rnf112: (TS23, RNA in situ)
- Rnf130: (TS23, RNA in situ)
- Rnf187: (TS25, RNA in situ)
- Rnf41: (TS23, RNA in situ)
- Rnf44: (TS23, RNA in situ)
- Ror1: (TS25, RNA in situ)
- Rspo1: (TS25, RNA in situ)
- Rspo2: (TS25, RNA in situ)
- Rspo3: (TS25, RNA in situ)
- Rspo4: (TS25, RNA in situ); (TS28, RNA in situ)
- Rtn4: (TS23, RNA in situ)
- Rxrb (retinoid X receptor beta): (TS23, RNA in situ)
- Satb1: (TS23, RNA in situ)
- Scmh1: (TS25, RNA in situ)
- Sfrp2: (TS26, RNA in situ) PMID:23087175
- Six1: (TS23, RNA in situ)
- Six2: (TS23, RNA in situ)
- Six5: (TS23, RNA in situ)
- Six6: (TS23, RNA in situ)
- Smug1: (TS25, RNA in situ) PMID:23920106
- Snai1 (snail family zinc finger 1): (TS23, RNA in situ); (TS25, RNA in situ)
- Snai2: (TS25, RNA in situ); (TS23, RNA in situ)
- Snf8: (TS23, RNA in situ)
- Sox18: (TS23, RNA in situ)
- Sqstm1: (TS23, RNA in situ)
- Srd5a2 (steroid 5 alpha-reductase 2): (TS23, RNA in situ) PMID:23087175; (TS25, RNA in situ); 1 more
- Stat5a: (TS23, RNA in situ)
- Stat5b: (TS23, RNA in situ)
- Tacc2: (TS23, RNA in situ)
- Tbx4: (TS23, RNA in situ)
- Tbx5: (TS23, RNA in situ)
- Tcf20: (TS23, RNA in situ)
- Tcf3 (transcription factor 3): (TS23, RNA in situ)
- Tdg: (TS25, RNA in situ) PMID:23920106
- Tead1: (TS23, RNA in situ)
- Tead2: (TS23, RNA in situ)
- Tet1: (TS25, RNA in situ) PMID:23920106
- Tet2: (TS28, RNA in situ) PMID:23920106; (TS25, RNA in situ) PMID:23920106
- Tet3: (TS25, RNA in situ) PMID:23920106
- Tfe3: (TS23, RNA in situ)
- Trim3: (TS23, RNA in situ)
- Trim35: (TS23, RNA in situ)
- Trim68: (TS23, RNA in situ)
- Twist1: (TS25, RNA in situ)
- Twist2: (TS25, RNA in situ); (TS24, RNA in situ)
- Uhrf2: (TS23, RNA in situ)
- Upk3bl: (TS23, RNA in situ)
- Usf1: (TS23, RNA in situ)
- Vps26b: (TS23, RNA in situ)
- Wdfy2: (TS23, RNA in situ)
- Wif1: (TS23, RNA in situ) PMID:23087175; (TS28, RNA in situ); 5 more
- Wnt1 (WNT family member 1): (TS25, RNA in situ) PMID:21936019
- Wnt11: (TS25, RNA in situ)
- Wnt16: (TS25, RNA in situ); (TS28, RNA in situ)
- Wnt2: (TS25, RNA in situ)
- Wnt2b: (TS25, RNA in situ)
- Wnt3a: (TS25, RNA in situ)
- Wnt4: (TS28, RNA in situ)
- Wnt5a: (TS25, RNA in situ); (TS28, RNA in situ)
- Wnt5b: (TS25, RNA in situ); (TS28, RNA in situ)
- Wnt6 (WNT family member 6): (TS28, RNA in situ)
- Wnt9a: (TS25, RNA in situ); (TS28, RNA in situ)
- Wt1: (TS25, RNA in situ)
- Xbp1: (TS23, RNA in situ)
- Zeb2: (TS25, RNA in situ)
- Zfp1: (TS23, RNA in situ)
- Zfp27: (TS23, RNA in situ)
- Zfp276: (TS23, RNA in situ)
- Zfp28: (TS23, RNA in situ)
- Zfp318 (zinc finger protein 318): (TS23, RNA in situ)
- Zfp426: (TS23, RNA in situ)
- Zfp467 (zinc finger protein 467): (TS23, RNA in situ)
- Zfp612: (TS23, RNA in situ)
- Zfp787: (TS23, RNA in situ)
- Zfp90 (zinc finger protein 90): (TS23, RNA in situ)
- Zmym3: (TS23, RNA in situ)
- Zmynd19: (TS23, RNA in situ)
- Znrf1: (TS23, RNA in situ)
- Zscan21: (TS23, RNA in situ)

Further genes annotated to more specific terms (7):
Ar, Esrrg, Mafb, Osr1, Rarg, Sulf2, Zim1

Structure: mesenchymal layer of pelvic urethra of male
The mesenchymal layer of pelvic urethra of male (mlplur) (TS:23-TS:28) is located between the epithelium and muscle layers. Contains smooth muscle cells and mesenchymal/fibroblastic/stromal cells, blood vessels and nerves and mesenchymal pads of male (TS:25-TS:27). Subdivided from TS:23-TS:28 into dorsal and ventral. Subdivided from TS:25-TS:28, into lamina propria, muscularis mucosa and submucosa.
Identifier: EMAPA:28703
Parent terms: is a male lower urogenital tract mesenchyme; part of pelvic urethra of male
Child terms with annotated genes: mesenchymal layer of ventral pelvic urethra of male (60); mesenchymal layer of dorsal pelvic urethra of male (56); mesenchymal pad of pelvic urethra of male (40); lamina propria of pelvic urethra of male (52); muscularis mucosa of pelvic urethra of male (37); submucosa of pelvic urethra of male (42)
